Absence of muscle
Homo sapiens, DisGeNET, all sources

UMLS: C1456418
Class: Congenital Abnormality

Score below 0.1, mostly text-mined (12):
DMD, ACR, ACTB, AKT1, CAPN3, CS, F2, IL6, LEP, MTM1, MYOG, SGCA
